Organism: Homo sapiens
Source: ChEA3 tissue library, circulatory
Content: genes co-expressed with the factor in samples of this tissue

Co-expressed genes (300):
HARBI1, HSPB9, RP1-34L19.1, ARHGAP42P4, RP11-266I3.1, ODAPH, SLC19A4P, RP11-889L3.1, RPL7P32, ARL5C, MTFMT, RP11-680E19.1, SHC1P2, TPTE2P6, CDK7P1, NANOGP1, CFAP206, HOATZ, TUBAP2, RPL21P127, STX1B, HNRNPKP3, TIMM22, IL12B, SPATA31C1,
PRLHR, GSTT4, TMEM169, DPPA2, RP11-270M14.1, NKPD1, OTUD6A, RP11-730A19.5, UNC79, ACTG1P21, BOLA2P2, APOF, CTD-2290C23.2, CPHL1P, HSD17B13, AC069542.1, RP5-961K14.2, ABRAXAS2, PLD6, ZNF90P3, NIFKP4, CTD-3105H18.14, RP11-244J10.1, TXNL4B, NUFIP1P1,
RP11-12M9.4, PPP1R27, MTND1P10, TERB2, RP11-350G24.2, ESRRB, DSTNP2, WDR83, AGBL2, RPS12P26, KNG1, SRCIN1, CXCR2, PTK6, NPAP1P2, OR1AB1P, OSTCP1, RAB6D, LANCL3, GLB1L2, RP11-849F2.10, AL356289.1, LRRIQ1, LRRC36, NPM1P11,
RPS11P6, MTND6P3, DLK2, AC002310.17, USP29, CYP8B1, CDC42P3, RP11-244N20.7, AC136616.1, RP11-333E13.4, CLEC4C, FAM9B, LGSN, CYP4F62P, USP12PX, RP11-428G5.7, GLRA1, MAGIX, ELAC1, SEC14L3, SETP4, AC004692.5, RP11-1348G14.1, AC129778.2, SETP9,
RP11-428P16.3, CDC42P4, CTC-539A10.7, RP11-624J6.2, RP11-613F7.1, CTD-2325K12.1, CTD-2060C23.1, TMEM150B, BUB1B-PAK6, DMRTA1, GPR61, CTC-512J14.7, ARL6IP1P1, SETP16, SUMO1P2, SCGB2A2, SLC25A51P3, AL590762.6, RP11-40G16.1, NR1I3, RP11-8J23.1, ZNF726, LRRD1, CRB2, GPX1P2,
PAK5, C1orf210, RP11-255B23.1, CBX1P1, RPL7P20, CDH17, NUTF2P2, KHDRBS2, RBFOX3, AC009065.1, BMS1P9, CCNI2, RP11-324H7.1, RBMY2FP, CTD-2192J16.17, BMS1P13, RPL21P121, NOTO, ACTBP8, CRIPTO, GALNT9, FSCN1P1, RPSAP26, VAX1, SIGLEC14,
GP2, CTC-543D15.1, COIL, AC016582.2, CTD-2515H24.1, TM4SF20, DUS4L, MISO1, IL40, DNAJC5B, EID2B, MSANTD1, PTMAP5, LSM12, CTB-134H23.3, RP11-290L1.4, BRDT, ZNF962P, SWSAP1, PHF7, DHX33, COX16, RP11-43P5.1, RPL31P58, RP11-2I17.1,
ACTBP11, FOXI2, CCDC126, PAICSP1, PP2D1, UTP15, RP11-872D17.8, CHRNB4, MAP1LC3C, LY6G5C, C9orf43, TCAM1P, AC069282.6, COA6, ADARB2, MPHOSPH6, INGX, RUNDC3B, NBEAP1, TMEM186, TMEM69, HAUS5, RP5-859M6.1, HSPE1P10, ZNF843,
MTND4P30, CTD-2583A14.10, GRM6, IQCK, PAK1IP1, RP11-730G20.2, AC018463.4, CMC4, FFAR4, ACTBP9, SCML2, AC083899.1, RPS6P20, RLIMP2, ZNF468, RP11-451G4.2, RAB39A, FGD5P1, C9orf78, THAP10, CDH3, CHAC2, BMS1P11, CDC27P1, PIWIL2,
PCSK2, AIRIM, FDXACB1, RP11-77H9.1, CTD-2561J22.2, CALHM1, ZBED8L, AC025335.1, G6PC1, TAF5, ACTBP7, CFAP107, PDE6B, NUDT19, RP11-365F18.3, PRR27, WBP2NL, CCDC198, HERPUD2, RNF222, TMEM17, RP11-292B8.2, APOBEC3A, C20orf144, TRIM59,
YTHDF1, CEP20, TUSC1, CIBAR1P2, GCNT7, SLC26A8, RAB2B, LRTM3, AGBL3, FAM120AOS, TFR2, PEX11A, GAL, RAG1, TUNAR, RPL23AP87, FADS6, CHST9, RAB8A, SPATA4, CCNE2, NUP35, HMGA1P1, CTC-359D24.3, LIN7B,
LRRC74BNL, GEMIN2, RP11-15H20.8, PGCKA1, NME6, MTCO1P53, AC138517.6, C19orf67, SLC10A1, ZNF280C, EIF5AL1, RAD54L, MRPL39, AC019109.1, TDRD12, RAP2B, NCR1, ZFP2, MKRN9P, TESMIN, ATP1B1, ACTMAP, RHBG, ATP1A4, ZNF317

Transcription factor: TBP (TATA-box binding protein)
